Organism: Homo sapiens
Source: ChEA3 tissue library, cervix
Content: genes co-expressed with the factor in samples of this tissue

Co-expressed genes (300):
SEC14L6, HNRNPA1P54, LGI1, ZDHHC15, ZNF70, PGBD4, FAM161A, ZNF397, ZNF320, ZNF101, ZBTB8B, TMEM116, USP32P1, SFTPB, SSTR2, DRAXIN, RP11-111M22.2, RPL21P122, TMEM67, ZNF506, SLC36A2, GRAMD4P3, ZNF546, ZNF268, KIAA1210,
MTHFD2P1, TCEANC2, EIF1AY, PCDHB16, THAP6, HMGB1P39, ZNF652, SLC14A1, EMC3-AS1, RNF125, PCDHB1, FCGR2A, KAT7, NDUFV3, GPALPP1, ATCAY, SAPCD2P4, PLCE1, RNASEH2B, ZNF264, OR51S1, PRAMEF5, RP11-573C10.1, RP11-787P24.4, MIA2,
AC004062.2, AC005255.6, BMP15, KRTAP9-9, OR2AJ1, OR2M1P, OR4D10, OR52S1P, OR52Z1, OR5AS1, OR6Y1, REG1CP, RP11-1081L13.5, RP11-432M8.20, RP11-736K12.1, RP11-74D3.2, RPL7AP72, CTC-523E23.9, RP5-1116H23.1, RP3-431P23.2, OR13C4, LMOD3, RP11-174E22.2, TMEM41B, RP11-719N22.1,
RP11-813N20.2, APOBEC1, DNM1P49, KB-288A10.19, LL22NC03-30E12.11, MBD3L2, MTATP6P18, OR10T1P, OR10X1, OR2AH1P, OR4D8P, OR51F3P, OR5G5P, RP11-289I10.3, RP11-478L17.1, RP11-68D16.1, SSU72L4, TAAR5, H2AC2P, RP11-101E5.2, MTND2P18, OR5J1P, RNASE12, RP11-505K1.1, RPL21P38,
IGLV10-67, RP11-688D15.2, RP11-490D19.11, KRTAP9-1, DUTP4, ABHD17AP9, AGGF1P4, AL050303.12, AP006288.1, BNIP3P6, CH17-184J24.5, CH17-60O17.4, EI24P1, ELL2P4, FAM218BP, FTLP16, GSTA12P, GZMOP, HNRNPDP2, JCHAINP1, IGLVIV-53, IL25, KIR3DL1, KRTAP10-11, KRTAP8-1,
MARK2P10, MRPL57P6, MS4A13, MTCO3P41, MTND4LP31, MTND4P18, NANOGP3, OR4A5, OR4A50P, OR4C13, OR4K5, OR4R2P, OR51N1P, OR52E1, OR5AK3P, OR5D17P, OR5I1, OR5M13P, OR9K2, RARRES2P3, RARRES2P7, RP1-21P18.1, RP1-57E3.1, RP11-104C4.2, RP11-167P23.2,
RP11-179G8.1, RP11-192B18.1, RP11-21C4.5, RP11-272M24.2, RP11-313I2.6, RP11-321E2.11, RP11-323K10.1, RP11-368M16.8, RP11-390F10.3, RP11-408E1.1, RP11-40H19.1, RP11-497J7.1, RP11-541H12.1, RP11-560L11.1, RP11-569H17.1, RP11-56P9.6, RP11-56P9.8, RP11-707M1.9, RP11-93B21.1, RP11-97F8.1, RP13-147D17.1, RP3-437C15.2, RP4-801G22.2, RP5-926E3.1, RP6-60B16.1,
RPEP5, RPS14P7, TRAV8-7, TRIM51CP, UBA52P9, UBE2V1P11, VN1R33P, VN1R68P, AC112220.2, AC135999.2, CRYGEP, CTD-2020P22.1, CYP2C61P, EEF1A1P37, FAM166AP5, FGFR3P1, FTH1P14, GPN3P1, HAUS1P3, HNRNPDLP1, IGLC4, KRTAP10-9, KRTAP27-1, LARP7P1, LCE3B,
LCE6A, LRRC30, MAGEA13P, MAGEB4, MED28P5, MTND6P13, NIP7P1, OR10G7, OR10J8P, OR14A16, OR2AI1P, OR4A15, OR4A43P, OR4A9P, OR4C2P, OR4E2, OR51A3P, OR51G1, OR56A3, OR5BN2P, OR6C66P, OR6K2, OR6K3, OR6K5P, OR6R1P,
OR6U2P, PRAMEF9, PRSS58, RAC1P8, RP1-52J10.9, RP11-102D18.1, RP11-1082I11.2, RP11-109E12.4, RP11-111A24.1, RP11-134C1.1, RP11-163O19.1, RP11-169E6.3, RP11-219H23.2, RP11-279O22.1, RP11-347H15.1, RP11-357E16.1, RP11-366M4.8, RP11-432M8.21, RP11-448N11.1, RP11-476I15.6, RP11-552J9.6, RP11-56P9.4, RP11-598D12.1, RP11-632K21.7, RP11-701P16.3,
RP11-713P14.1, RP11-715G15.2, RP4-552O12.1, RP5-1136G13.1, SLC20A1P3, STARP1, TRIM60P16, USP17L12, USP17L19, WARS2P1, RP11-148O7.2, RP11-154D9.1, RP11-19P22.3, RP11-317O24.3, RP11-541G7.4, RP11-666A1.7, RP11-93K22.7, AC079907.1, OR7E5P, OR8X1P, PPBPP1, RP1-276J11.3, RP11-453N3.7, RP11-757O6.7, RP11-962G15.2,
RP11-98H4.1, RP4-562D20.2, SNX3P1Y, YPEL5P3, ZNF114P1, SIGLEC31P, OR10P1, AP006285.1, AP006285.2, OR10G6, PTF1A, OR4A13P, SYT5, GDPGP1, RP11-399L7.3, RP11-696N14.3, RP11-813B8.1, ADAM20P3, DUX4L45, OR1A2, OR2G2, OR4D6, RPL12P3, COX6B1P7, FAM8A3P

Transcription factor: ZNF419 (zinc finger protein 419)
